Apparent Mineralocorticoid Excess
Homo sapiens, Harmonizome dataset DisGeNET Gene-Disease Associations

Apparent mineralocorticoid excess (AME) is a rare form of pseudohyperaldosteronism characterized by very early-onset and severe hypertension, associated with low renin levels and hypoaldosteronism. (Orphanet Rare Disease Ontology, Orphanet_320)

Link: https://www.disgenet.org/browser/0/1/0/C3887949
Set type: disease
Association: gene-disease associations curated from genetic association studies
Measurement: genetic association by data aggregation from genome-wide association and other genetic association studies

Genes (20):
- PIK3CA (phosphatidylinositol-4,5-bisphosphate 3-kinase catalytic subunit alpha)
- PRKAR1A (protein kinase cAMP-dependent type I regulatory subunit alpha)
- CHST3 (carbohydrate sulfotransferase 3)
- WNK1 (WNK lysine deficient protein kinase 1)
- AKT1 (AKT serine/threonine kinase 1)
- TP53 (tumor protein p53)
- HMGA2 (high mobility group AT-hook 2)
- KNSTRN (kinetochore localized astrin (SPAG5) binding protein)
- CEBPA (CCAAT enhancer binding protein alpha)
- PLAG1 (PLAG1 zinc finger)
- HSD11B1 (hydroxysteroid 11-beta dehydrogenase 1)
- NR3C1 (nuclear receptor subfamily 3 group C member 1)
- WNK4 (WNK lysine deficient protein kinase 4)
- HRAS (HRas proto-oncogene, GTPase)
- POMC (proopiomelanocortin)
- VEGFA (vascular endothelial growth factor A)
- REN (renin)
- HSD11B2 (hydroxysteroid 11-beta dehydrogenase 2)
- NR3C2 (nuclear receptor subfamily 3 group C member 2)
- MYB (MYB proto-oncogene, transcription factor)
